Set: Fat-t Cell
Species: Homo sapiens
Database: Enrichr library Tabula Sapiens
Set type: marker genes of a cell type
Resource: https://tabula-sapiens-portal.ds.czbiohub.org/

Genes (100):
AREG B2M BTG1 CALM1 CCL4 CXCR4 EEF1A1 EIF1 FAU FTH1 FTL H3-3B HLA-B HSP90AA1 HSP90AB1 IL7R JUND MT-ATP6 MT-CO1 MT-CO2 MT-CO3 MT-CYB MT-ND1 MT-ND2 MT-ND3
MT-ND4 NFKBIA PTMA RACK1 RPL10A RPL11 RPL12 RPL13A RPL14 RPL15 RPL18 RPL18A RPL19 RPL21 RPL23A RPL26 RPL27A RPL28 RPL29 RPL3 RPL30 RPL32 RPL34 RPL35 RPL35A
RPL36 RPL37 RPL37A RPL38 RPL39 RPL41 RPL5 RPL6 RPL7A RPL8 RPL9 RPLP1 RPLP2 RPS11 RPS13 RPS14 RPS15 RPS15A RPS16 RPS18 RPS19 RPS2 RPS20 RPS21 RPS23
RPS24 RPS25 RPS26 RPS27 RPS27A RPS28 RPS29 RPS3 RPS3A RPS4X RPS5 RPS6 RPS7 RPS8 RPS9 RPSA S100A4 SRGN TMSB10 TMSB4X TNFAIP3 TPT1 TXNIP UBA52 ZFP36L2
